# translational elongation

Organism: Caenorhabditis elegans
Source: Gene Ontology annotations
Aspect: biological process
Evidence codes: IBA biological aspect of ancestor; IEA electronic annotation

The successive addition of amino acid residues to a nascent polypeptide chain during protein biosynthesis.

Genes annotated directly (3):
- slfl-5 (Tr-type G domain-containing protein): involved in, IBA
- eef-2 (Elongation factor 2): involved in, IBA
- cgp-1 (GTP-binding protein cgp-1;GTP_EFTU_D3 domain-containing protein): involved in, IBA

Genes annotated directly: involved in, IEA; IBA (7):
- eef-1A.1 (Elongation factor 1-alpha)
- eef-1A.2 (Elongation factor 1-alpha)
- eef-1B.1 (putative elongation factor 1-beta/1-delta 1)
- eef-1G (putative elongation factor 1-gamma)
- eef-1B.2 (putative elongation factor 1-beta/1-delta 2)
- iff-1 (Eukaryotic translation initiation factor 5A;Eukaryotic translation initiation factor 5A-1;Translation elongation factor IF5A C-terminal domain-containing protein)
- iff-2 (Eukaryotic translation initiation factor 5A-2)

Genes annotated directly: involved in, IEA (5):
- gfm-1 (Elongation factor G, mitochondrial)
- rplp-1 (Large ribosomal subunit protein P1)
- rplp-2.1 (Large ribosomal subunit protein P2)
- rplp-2.2 (Large ribosomal subunit protein P2)
- tsfm-1 (Elongation factor Ts, mitochondrial)

Further genes annotated to more specific terms (13):
- mrpl-44 (Large ribosomal subunit protein mL44)
- znf-598 (RING-type E3 ubiquitin transferase)
- pelo-1 (Protein pelota homolog)
- C13F10.5 (SAYSvFN domain-containing protein)
- Y54E10A.11 (E3 ubiquitin-protein ligase listerin)
- hbs-1 (Tr-type G domain-containing protein)
- Y53G8AR.5 (RING-type domain-containing protein)
- trip-4 (TRIP4/RQT4 C2HC5-type zinc finger domain-containing protein)
- Y82E9BR.18 (Nuclear export mediator factor NEMF)
- tufm-2 (protein-synthesizing GTPase)
- efsc-1 (Tr-type G domain-containing protein)
- rack-1 (Small ribosomal subunit protein RACK1)
- secs-1 (O-phosphoseryl-tRNA(Sec) selenium transferase)

Identifier: GO:0006414
Synonyms: translation elongation
Parent terms: is a macromolecule biosynthetic process; part of translation
Child terms with annotated genes: cytoplasmic translational elongation (11); translational readthrough (2); mitochondrial translational elongation (4)
